Gene set: Aryl hydrocarbon receptor complex
Species: Homo sapiens
Database: Enrichr library Jensen COMPARTMENTS
Set type: proteins located in a subcellular compartment
Resource: http://compartments.jensenlab.org/

Genes (228):
IL22RA1, XRCC1, POLR1G, PGR, EPHX1, ERCC2, RXYLT1, GSTM3, UGT1A9, SCAND3, CCL17, CARTPT, HEMGN, ALDH3A1, SERPINB2, ULK3, NCOA2, ALDH4A1, ANO9, PKM, WT1, MACROD2, CYP2D6, LTBP1, STUB1,
AKR7A3, MEF2B, CCND1, CYP1B1, SIM2, ASAH1, FKBP4, RSF1, CYP2U1, UGT1A6, STAT3, ZBTB7B, HMOX1, SRY, CD8A, UGT1A1, NCOA3, MIR7-3HG, SCIN, COMT, SPNS1, GSTP1, DKKL1, HSP90AB1, EGFR,
FOXK1, ADAMTSL3, UGT1A5, TNF, CSK, IDO1, HIF1A, SEPTIN14, KEAP1, SH3BP5, IL17A, SIM1, ALDH1A1, CYP4X1, CREB1, UGT1A3, CRYL1, GGT1, ARMC8, HSD17B2, ABCC3, CYP1A1, SLC47A2, SLTM, GSTM2,
TDO2, EP300, HSA-MIR-152-3P, SLC10A1, MEMO1, ATP4A, CYP2C8, PER2, IL1B, ISX, TEF, CES3, UGT1A8, OSTN, GSTA1, AR, NKX2-3, UGT1A4, SLCO4C1, AIP, KIAA1217, CYP2B6, EBF1, VEGFA, HSP90AA1,
CEMIP2, GNPDA1, PTGS2, CRYZ, NR1I3, CUL4B, ARNT, SRGAP1, ZFP62, GADD45G, FRMD6, AHRR, UGT1A10, PPARG, HPGDS, CTNNB1, SULT1C3, HNF4A, AIPL1, RAB40C, GFI1, CYP2C18, GSTT1, RELB, IL22,
IKZF3, PPIG, DUSP9, PDS5B, NCOA7, TSPO, TIPARP, CYP3A4, NFE2L2, CYP1A2, CDH1, STC2, ARNT2, NPAS1, ESR2, PON1, SOD2, B3GAT2, IDO2, MGST2, HSD17B7, ANKRA2, MYH7, NCOA1, ESR1,
MACROD1, ACE, GCLC, GSN-AS1, SLC49A4, CYP2E1, NME1-NME2, SLCO1B3, SNAI2, NME2, CYP46A1, CYP2F1, AKR7A2, TGFB1, ABCB11, GPX2, CYP2W1, PARP1, LMO2, F5H8K0, RSPO2, HSA-MIR-196A-5P, CYP4B1, PAPSS2, CYP2A6,
CYP19A1, PRDM1, ATP12A, RELA, LCMT2, USF1, CD4, AKT1, ABCB4, NR3C1, FASLG, DCTN4, NQO1, SRPK2, UGT1A7, CYP17A1, HSA-MIR-301A-3P, NFE2, MEOX2, TFAP4, REL, HDLBP, IL6, NR1H4, AHSG,
VAV3, IL10, MS4A2, TNFRSF1B, RFC3, ABCG2, NR1I2, SRC, SAMHD1, SGPL1, HSA-MIR-149-5P, SPP1, CASP3, GSTM1, GSTM5, CYP27B1, CYP3A5, SULT1C4, CYP2C19, PPARA, CYP2C9, TP53, CDSN, PDE2A, SLC35A2,
CYP2R1, ABCC2, CYP2S1
